# BODY MASS INDEX AND TRIGLYCERIDES (PAIRWISE)

Organism: Homo sapiens
Source: Enrichr library GWAS Catalog 2025
Set type: genes mapped to variants associated with a trait
Resource: https://www.ebi.ac.uk/gwas

Genes (10):
BCL2, VEGFA, SLC22A3, RFLNA, MACROD1, TOMM40, PDXDC1, GCKR, STK36, INHBC
